Organism: Homo sapiens
Source: Enrichr library DisGeNET
Set type: genes associated with a disease
Resource: https://www.disgenet.org

Genes (62):
VCP, CHMP2B, NARS2, TBK1, PLA2G6, FUS, AARS2, SQSTM1, SPTA1, PCNA, GLE1, OPTN, NEFH, CCNF, ABCD1, EPHA4, UCHL1, FA2H, PFN1, CHCHD10, WDR45, DAO, UBQLN2, DCTN1, ANG,
ERBB4, VAPB, SOD1, TANGO2, PRPH, GM2A, GALC, PON1, PON3, UNC13A, FIG4, HPP1, PON2, NBN, PPARGC1A, HNRNPA1, C9orf72, MATR3, C19orf12, FTL, PANK2, IDS, MFSD8, TREM2, ATXN2,
TARDBP, NEK1, COASY, CFAP410, LYST, FOLR1, IDUA, TTC19, APOE, ZBTB20, GUSB, TAF15

Gene list: Neuro-degenerative disease
